GO term: smooth muscle cell differentiation
Species: Mus musculus
Database: Gene Ontology annotations
Description: The process in which a relatively unspecialized cell acquires specialized features of a smooth muscle cell; smooth muscle lacks transverse striations in its constituent fibers and are almost always involuntary.
Identifier: GO:0051145
Synonyms: nonstriated muscle cell differentiation
Parent terms: is a muscle cell differentiation
Child terms with annotated genes: enteric smooth muscle cell differentiation (1); vascular associated smooth muscle cell differentiation (32); ureter smooth muscle cell differentiation (3); kidney smooth muscle cell differentiation (1)
Aspect: biological process
Evidence codes: IBA biological aspect of ancestor; IDA direct assay; IEA electronic annotation; IGI genetic interaction; IMP mutant phenotype; ISO sequence orthology

Genes annotated directly (22):
- Mef2c (myocyte enhancer factor 2C): acts upstream of or within, IMP PMID:9778514
- Wnt7b (WNT family member 7B): acts upstream of or within, IMP (occurs in lung) PMID:19690384
- Agt (angiotensinogen): acts upstream of or within, IDA (occurs in ureter; results in acquisition of features of smooth muscle cell) PMID:9788961; IMP (occurs in renal pelvis; results in acquisition of features of smooth muscle cell) PMID:9788961
- Tbx3 (T-box 3): acts upstream of or within, IGI with Tbx2 (occurs in ureteral mesenchyme) PMID:30478225
- Bmp4 (bone morphogenetic protein 4): acts upstream of or within, IDA (occurs in metanephros; results in acquisition of features of smooth muscle cell) PMID:16546160; IDA (occurs in metanephros; results in acquisition of features of pericyte) PMID:16546160
- Tmem204 (transmembrane protein 204): acts upstream of or within, IMP (occurs in lymphatic system; results in acquisition of features of smooth muscle cell) PMID:20439428
- Tbx2 (T-box 2): acts upstream of or within, IGI with Tbx3 (occurs in ureteral mesenchyme) PMID:30478225
- Mrtfb (myocardin related transcription factor B): acts upstream of or within, IMP (occurs in 3rd arch artery; results in acquisition of features of vascular associated smooth muscle cell) PMID:16204380; IMP (occurs in 4th arch artery; results in acquisition of features of vascular associated smooth muscle cell) PMID:16204380; IMP (occurs in 6th arch artery; results in acquisition of features of vascular associated smooth muscle cell) PMID:16204380 | involved in, IBA
- Nfatc3 (nuclear factor of activated T cells, cytoplasmic, calcineurin dependent 3): acts upstream of or within, IGI with Nfatc4 (occurs in cardiovascular system; results in acquisition of features of vascular associated smooth muscle cell) PMID:11439183; IGI with Nfatc4 (occurs in extraembryonic vascular system; results in acquisition of features of vascular associated smooth muscle cell) PMID:11439183
- Itga8 (integrin alpha 8): involved in, IDA PMID:21335239
- Ctnnb1 (catenin beta 1): acts upstream of or within, IMP (occurs in lung) PMID:19690384
- Gata6 (GATA binding protein 6): involved in, IEA; ISO
- Myocd (myocardin): acts upstream of or within, IMP (occurs in ductus arteriosus; results in acquisition of features of smooth muscle cell) PMID:18188448; IMP (occurs in detrusor muscle of bladder; results in acquisition of features of smooth muscle cell) PMID:21357509; IMP (occurs in myometrium; results in acquisition of features of smooth muscle cell) PMID:21357509; IMP (occurs in alveolus smooth muscle; results in acquisition of features of smooth muscle cell) PMID:21357509; 3 more | involved in, IBA; ISO; IEA
- Ntf3 (neurotrophin 3): acts upstream of or within, IMP (occurs in esophagus) PMID:15497153
- Npnt (nephronectin): involved in, IDA PMID:21335239
- Wnt4 (WNT family member 4): acts upstream of or within, IDA (occurs in metanephros; results in acquisition of features of smooth muscle cell) PMID:16546160; IDA (occurs in metanephros; results in acquisition of features of pericyte) PMID:16546160; IMP (occurs in renal medullary interstitium; results in acquisition of features of smooth muscle cell) PMID:16546160; IMP (occurs in renal medullary interstitium; results in acquisition of features of pericyte) PMID:16546160
- Foxf1 (forkhead box F1): acts upstream of or within, IMP PMID:11493558; IGI with Bmp4 (results in acquisition of features of mesodermal cell) PMID:17881493; IMP (results in acquisition of features of mesodermal cell) PMID:17881493
- Nfatc4 (nuclear factor of activated T cells, cytoplasmic, calcineurin dependent 4): acts upstream of or within, IGI with Nfatc3 (occurs in cardiovascular system; results in acquisition of features of vascular associated smooth muscle cell) PMID:11439183; IGI with Nfatc3 (occurs in extraembryonic vascular system; results in acquisition of features of vascular associated smooth muscle cell) PMID:11439183
- Mrtfa (myocardin related transcription factor A): involved in, IBA; ISO
- Tbx18 (T-box18): acts upstream of or within, IMP (occurs in ureter; results in acquisition of features of smooth muscle cell) PMID:16511601
- Fgf10 (fibroblast growth factor 10): acts upstream of or within, IMP (occurs in left lung alveolus; results in acquisition of features of smooth muscle cell) PMID:17560563; IMP (occurs in right lung middle lobe alveolus; results in acquisition of features of smooth muscle cell) PMID:17560563; IMP (occurs in right lung cranial lobe alveolus; results in acquisition of features of smooth muscle cell) PMID:17560563; IMP (occurs in right lung caudal lobe alveolus; results in acquisition of features of smooth muscle cell) PMID:17560563; 1 more
- Acvr1 (activin A receptor, type 1): acts upstream of or within, IMP (occurs in outflow tract) PMID:17078885; IMP (occurs in aortico-pulmonary spiral septum) PMID:17078885

Further genes annotated to more specific terms (33):
Adm Smarca4 Tshz3 Cfh Mir145a Comp Sgcb Ramp2 Pbrm1 Mir143 Pdgfb Prok2 Hes1 Smarca2 Notch1 Sox9 Efemp2 Pitx2 Eng Ednra Hey2 Vangl2 C3 Cfd Six1
Pdgfrb Vegfa Qki Smad6 Ednrb Aplnr Mesp1 Srf
